Phenotype: viability: decreased (N-acetylsphingosine)
Species: Saccharomyces cerevisiae S288C
Database: Saccharomyces Genome Database phenotype annotations
Parent terms: is a viability: decreased

Genes whose perturbation gives this phenotype (7):
- MDM10 (Mdm10p): null, classical genetics, clonogenic survival, the ratio of the number of CFUs after C2-CER treatment in null cells vs parenta PMID:22918244
- VPS34 (phosphatidylinositol 3-kinase VPS34): null, classical genetics, clonogenic survival, the ratio of the number of CFUs after C2-CER treatment in null cells vs parenta PMID:22918244
- POR1 (porin POR1): null, classical genetics, clonogenic survival, the ratio of the number of CFUs after C2-CER treatment in null cells vs parenta PMID:22918244
- MIR1 (Mir1p): null, classical genetics, clonogenic survival, the ratio of the number of CFUs after C2-CER treatment in null cells vs parenta PMID:22918244
- TDH1 (glyceraldehyde-3-phosphate dehydrogenase (phosphorylating) TDH1): null, classical genetics, clonogenic survival, the ratio of the number of CFUs after C2-CER treatment in null cells vs parenta PMID:22918244
- FIS1 (Fis1p): null, classical genetics, clonogenic survival, the ratio of the number of CFUs after C2-CER treatment in null cells vs parenta PMID:22918244
- ADK1 (adenylate kinase ADK1): null, classical genetics, clonogenic survival, the ratio of the number of CFUs after C2-CER treatment in null cells vs parenta PMID:22918244
